conjunctival disease
Xenopus tropicalis, Alliance of Genome Resources disease annotations

An eye disease affecting the conjunctiva, which is the mucous membrane surrounding the eye and interior of the eyelids.

Identifier: DOID:4251
Synonyms: conjunctival diseases
Parent terms: is a eye disease
Child terms with annotated genes: ocular pterygium-digital keloid dysplasia syndrome (1); ring dermoid of cornea (1); cicatricial pemphigoid (3); pharyngoconjunctival fever (4); conjunctivochalasis (5); conjunctivitis (54)
Evidence codes: IEA electronic annotation

Associated genes (3):
- clu (clusterin): marker via orthology, IEA based on CLU (Hsa)
- il6 (interleukin 6): marker via orthology, IEA based on IL6 (Hsa)
- tnfaip6 (TNF alpha induced protein 6): marker via orthology, IEA based on TNFAIP6 (Hsa)

Further genes annotated to more specific terms (65):
LOC100485197, mhc2-dab, LOC101734099, muc2, ccl5, ptafr, mhc1-uaa, ifng, LOC105948365, LOC100489735, LOC108646250, apcs.2, lck, LOC100490280, muc4.2, muc1, LOC100492134, cxcl8b.2, cxcl8a, LOC100494903, lamp2, LOC100497762, il4r, fas, LOC100491214,
LOC100494743, ccr2, col1a1, LOC108647333, mhc1-uca, cfb, crp.2, tnc, LOC100498223, tnf, plg, pla2g2d, il10, LOC100485405, crp.1, LOC100498375, mmp2, pdgfrb, LOC100494747, apcs.3, LOC100492329, LOC100497914, cxcl2, LOC100485356, tlr2,
muc5ac, irf1, LOC101730710, pitx2, tlr9, c3, mmp9.2, LOC100485927, LOC100492966, LOC116412004, LOC100491968, cxcl8a.2, maml1, LOC100490385, LOC100497756
